Organism: Rattus norvegicus
Source: miEAA, GO Annotations indirect mature

microRNAs (6):
rno-miR-30a-5p rno-miR-29a-3p rno-miR-342-3p rno-miR-150-5p rno-miR-139-5p rno-miR-290

microRNA set: lipid catabolic process (GO:0016042)
